# PD182139

Organism: Homo sapiens
Source: Probes & Drugs

Targets (7):
- CA12 (carbonic anhydrase 12): biochemical pActivity 5.04
- CA13 (carbonic anhydrase 13): biochemical pActivity 4.35
- CA14 (carbonic anhydrase 14): biochemical pActivity 4.54
- CA2 (carbonic anhydrase 2): biochemical pActivity 6.97
- CA3 (carbonic anhydrase 3): biochemical pActivity 5.17
- CA6 (carbonic anhydrase 6): biochemical pActivity 4.86
- CA9 (carbonic anhydrase 9): biochemical pActivity 4.25
